Organism: Gallus gallus
Source: Gene Ontology annotations
Aspect: biological process
Evidence codes: IEA electronic annotation; ISS sequence or structural similarity

Genes annotated directly (2):
- NUDT19 (nudix hydrolase 19): involved in, ISS; IEA
- ACOT7 (acyl-CoA thioesterase 7): involved in, IEA

GO term: medium-chain fatty-acyl-CoA catabolic process
The chemical reactions and pathways resulting in the breakdown of medium-chain fatty-acyl-CoAs, any derivative of coenzyme A in which the sulfhydryl group is in a thioester linkage with a medium-chain fatty-acyl group. A medium-chain fatty acid has an aliphatic tail containing 6 to 12 carbons.
Identifier: GO:0036114
Synonyms: medium-chain fatty-acyl-CoA breakdown; medium-chain fatty-acyl-CoA catabolism; medium-chain fatty-acyl-CoA degradation
Parent terms: is a medium-chain fatty-acyl-CoA metabolic process; is a fatty-acyl-CoA catabolic process
